High Myopia
Rattus norvegicus, Rat Genome Database disease ontology annotations

This is a severe form of myopia in which the eyeball stretches and becomes too long. This can lead to holes or tears in the retina and further complications.

Identifier: DOID:9002189
Synonyms: severe myopia
Parent terms: is a myopia
Child terms with annotated genes: high myopia-sensorineural deafness syndrome (1); High Myopia with Cataract and Vitreoretinal Degeneration (1)
Evidence codes: ISO sequence orthology

Genes annotated directly (44):
- Huwe1 (HECT, UBA and WWE domain containing E3 ubiquitin protein ligase 1): ISO from ClinVar PMID:25741868
- Bbs12 (Bardet-Biedl syndrome 12): ISO from ClinVar PMID:17160889
- Pax6 (paired box 6): susceptibility, ISO PMID:19124844; ISO PMID:21589860; ISO PMID:23213273
- Loxl3 (lysyl oxidase-like 3): ISO from ClinVar PMID:25741868
- Col2a1 (collagen type II alpha 1 chain): ISO from ClinVar PMID:15895462 | severity, ISO PMID:19387081
- Pde6b (phosphodiesterase 6B): ISO from ClinVar PMID:28492532
- Pygm (glycogen phosphorylase, muscle associated): ISO from ClinVar PMID:25741868
- Slc22a5 (solute carrier family 22 member 5): ISO from ClinVar PMID:18673259
- Kmt2e (lysine methyltransferase 2E): ISO from ClinVar PMID:25741868
- Fbn2 (fibrillin 2): ISO from ClinVar PMID:28492532
- Cacna1f (calcium voltage-gated channel subunit alpha1 F): ISO from ClinVar PMID:10900517
- P3h2 (prolyl 3-hydroxylase 2): ISO from ClinVar PMID:24172257
- Col1a1 (collagen type I alpha 1 chain): susceptibility, ISO PMID:17557158
- Bap1 (BRCA1 associated deubiquitinase 1): ISO from ClinVar PMID:25741868
- Tcf4 (transcription factor 4): ISO from ClinVar PMID:16199547
- Polr3b (RNA polymerase III subunit B): ISO from ClinVar PMID:22036171
- Poc5 (POC5 centriolar protein): ISO from ClinVar PMID:25642776
- Aloxe3 (arachidonate epidermal lipoxygenase 3): ISO from ClinVar PMID:16116617
- Slc6a19 (solute carrier family 6 member 19): ISO from ClinVar PMID:15286788
- Trip12 (thyroid hormone receptor interactor 12): ISO from ClinVar PMID:20676075
- Crebbp (CREB binding lysine acetyltransferase): ISO from ClinVar PMID:25741868
- Fbn1 (fibrillin 1): ISO from ClinVar PMID:10533071
- Nfkb1 (nuclear factor kappa B subunit 1): ISO from ClinVar PMID:28492532
- Gpr179 (G protein-coupled receptor 179): ISO from ClinVar PMID:22325361
- Tgfb3 (transforming growth factor, beta 3): ISO from ClinVar PMID:25741868
- Lrp2 (LDL receptor related protein 2): ISO from ClinVar PMID:17632512
- Itga2 (integrin subunit alpha 2): ISO from ClinVar PMID:25741868
- Rbp3 (retinol binding protein 3): ISO from ClinVar PMID:25741868
- Myo7a (myosin VIIA): ISO from ClinVar PMID:25741868
- Syt1 (synaptotagmin 1): ISO from ClinVar PMID:25741868
- Pigt (phosphatidylinositol glycan anchor biosynthesis, class T): ISO from ClinVar PMID:28492532
- Lama5 (laminin subunit alpha 5): ISO from ClinVar PMID:28492532
- Eml6 (EMAP like 6): ISO from ClinVar PMID:33729517
- Bptf (bromodomain PHD finger transcription factor): ISO from ClinVar PMID:28942966
- Rasgrf1 (RAS protein-specific guanine nucleotide-releasing factor 1): ISO PMID:24150758
- Pkd1 (polycystin 1, transient receptor potential channel interacting): ISO from ClinVar PMID:25741868
- Lrp6 (LDL receptor related protein 6): ISO from ClinVar PMID:25741868
- Tmpo (thymopoietin): ISO from ClinVar PMID:28492532
- Bckdk (branched chain ketoacid dehydrogenase kinase): ISO from ClinVar PMID:25741868
- Efemp1 (EGF-like fibulin extracellular matrix protein 1): ISO from ClinVar PMID:25741868
- Lama1 (laminin subunit alpha 1): ISO from ClinVar PMID:25741868
- Ctnna1 (catenin alpha 1): ISO from ClinVar PMID:25741868
- Foxg1 (forkhead box G1): ISO from ClinVar PMID:28492532
- Pak3 (p21 (RAC1) activated kinase 3): ISO from ClinVar PMID:25741868

Genes annotated directly: ISO from ClinVar (52):
- Sntg2 (syntrophin, gamma 2)
- Mcl1 (MCL1 apoptosis regulator, BCL2 family member)
- Neil2 (nei-like DNA glycosylase 2)
- Slc25a25 (solute carrier family 25 member 25)
- Ankmy2 (ankyrin repeat and MYND domain containing 2)
- Ablim2 (actin binding LIM protein family, member 2)
- Sema3c (semaphorin 3C)
- Nrcam (neuronal cell adhesion molecule)
- Lgmn (legumain)
- Abca1 (ATP binding cassette subfamily A member 1)
- Slc28a1 (solute carrier family 28 member 1)
- Zfp692 (zinc finger protein 692)
- Gna14 (G protein subunit alpha 14)
- St14 (ST14 transmembrane serine protease matriptase)
- Il36b (interleukin 36, beta)
- Ptprz1 (protein tyrosine phosphatase, receptor type Z1)
- Atat1 (alpha tubulin acetyltransferase 1)
- Ciao3 (cytosolic iron-sulfur assembly component 3)
- Aspm (assembly factor for spindle microtubules)
- Prkaa2 (protein kinase AMP-activated catalytic subunit alpha 2)
- Rabepk (Rab9 effector protein with kelch motifs)
- Cyp1b1 (cytochrome P450, family 1, subfamily b, polypeptide 1)
- Zfp446 (zinc finger protein 446)
- Zc3h13 (zinc finger CCCH type containing 13)
- Sipa1l2 (signal-induced proliferation-associated 1 like 2)
- Ralgapb (Ral GTPase activating protein non-catalytic subunit beta)
- Fhip1a (FHF complex subunit HOOK interacting protein 1A)
- Limk1 (LIM domain kinase 1)
- Hsd17b14 (hydroxysteroid (17-beta) dehydrogenase 14)
- Prpf38b (pre-mRNA processing factor 38B)
- Epha8 (Eph receptor A8)
- Rpl4 (ribosomal protein L4)
- Egflam (EGF-like, fibronectin type III and laminin G domains)
- Stac2 (SH3 and cysteine rich domain 2)
- Aebp1 (AE binding protein 1)
- LOC100910814 (keratin-associated protein 9-1-like)
- Ina (internexin neuronal intermediate filament protein, alpha)
- Paxbp1 (PAX3 and PAX7 binding protein 1)
- Slc35e2b (solute carrier family 35, member E2B)
- Fuca2 (alpha-L-fucosidase 2)
- Elavl4 (ELAV like RNA binding protein 4)
- Anapc1 (anaphase promoting complex subunit 1)
- Dut (deoxyuridine triphosphatase)
- Pgs1 (phosphatidylglycerophosphate synthase 1)
- Zfp536 (zinc finger protein 536)
- Grb7 (growth factor receptor bound protein 7)
- Cd109 (CD109 molecule)
- Flii (FLII, actin remodeling protein)
- Lrp1b (LDL receptor related protein 1B)
- Aldh1l1 (aldehyde dehydrogenase 1 family, member L1)
- Pgap1 (post-GPI attachment to proteins inositol deacylase 1)
- Hmx2 (H6 family homeobox 2)

Shown not to apply (1):
- Col1a1 : no association, ISO PMID:18836165

Further genes annotated to more specific terms (1):
Slitrk6
